Organism: Caenorhabditis elegans
Source: Gene Ontology annotations
Aspect: biological process
Evidence codes: IEA electronic annotation; IGI genetic interaction; IMP mutant phenotype

Genes annotated directly (5):
- daf-2 (Insulin-like receptor subunit beta;Protein kinase domain-containing protein;receptor protein-tyrosine kinase): involved in, IEA
- ifta-2 (Intraflagellar transport associated protein 2): involved in, IGI with daf-2 PMID:16968739; IGI with daf-16 PMID:16968739
- par-1 (Serine/threonine-protein kinase par-1): involved in, IMP PMID:41381452
- pkc-1 (Protein kinase C;Protein kinase C-like 1B): involved in, IMP PMID:21933341
- zfh-2 (Zinc Finger and Homeobox;Zinc finger homeobox protein 4;Zinc finger protein): involved in, IMP PMID:41381452

GO term: insulin-like growth factor receptor signaling pathway
The series of molecular signals initiated by a ligand binding to an insulin-like growth factor receptor on the surface of a target cell, and ending with the regulation of a downstream cellular process, e.g. transcription.
Identifier: GO:0048009
Synonyms: IGF receptor signaling pathway; IGF receptor signalling pathway
Parent terms: is a cell surface receptor protein tyrosine kinase signaling pathway
